Organism: Rattus norvegicus
Source: Gene Ontology annotations
Aspect: molecular function
Further genes annotated only to more specific terms: 649
Evidence codes: IBA biological aspect of ancestor; IDA direct assay; IEA electronic annotation; IMP mutant phenotype; ISO sequence orthology; TAS traceable author statement

Genes annotated directly (10):
- Cpt2 (carnitine palmitoyltransferase 2): enables, IEA; ISO
- Ctbp1 (C-terminal binding protein 1): enables, TAS PMID:12805226
- Dgat1 (diacylglycerol O-acyltransferase 1): enables, IMP PMID:18768481
- Dlst (dihydrolipoamide S-succinyltransferase): enables, IEA; ISO
- Ep300 (EP300 lysine acetyltransferase): enables, ISO
- Hgsnat (heparan-alpha-glucosaminide N-acetyltransferase): enables, ISO
- Lclat1: enables, IEA; IBA; ISO
- Lipc (lipase C, hepatic type): enables, IDA PMID:9048565
- Mboat1 (membrane bound glycerophospholipid O-acyltransferase 1): enables, IBA
- Mboat2 (membrane bound glycerophospholipid O-acyltransferase 2): enables, IBA

Genes annotated directly: enables, IEA (53):
Acaa1a, Lpcat2b, Fasn, Tafazzin, Zdhhc20, Acaa1b, Gnpat, Gpam, Gpat4, Chat, Crat, Hmgcs1, Pdhx, Oxsm, Lpgat1, Agpat5, Podn, Lpcat2, Acat1, Mrps18c, Gpat2, Tmem68, Lpcat4, Hadhb, Zdhhc8,
Cpt1c, Agpat2, Zdhhc13, Agpat4, Cpt1a, Zdhhc11, Zdhhc1, Hmgcs2, Dbt, Zdhhc21, Cpt1b, Zdhhc14, Crot, Zdhhc16, Acat2l1, Zdhhc9, Pigw, Zdhhc6, Lpcat1, Zdhhc19, Acaa2, Zdhhc25, Acat2, Gpat3, Dlat,
Scp2, Agpat3, Agpat1

Shown not to apply (1):
- Plaat3

GO term: acyltransferase activity
Catalysis of the transfer of an acyl group from one compound (donor) to another (acceptor).
Identifier: GO:0016746
Synonyms: transferase activity, transferring acyl groups
Parent terms: is a transferase activity
Child terms with annotated genes: acyltransferase activity, transferring groups other than amino-acyl groups (241); aminoacyltransferase activity (468); acyltransferase activity, acyl groups converted into alkyl on transfer (5); amino acid acyltransferase activity (13)
